Organism: Homo sapiens
Source: Harmonizome dataset GAD Gene-Disease Associations
Set type: disease
Association: gene-disease associations curated from genetic association studies
Measurement: genetic association by data aggregation from genome-wide association and other genetic association studies

Genes (58):
DNMT1, FCGR2A, MICB, CCL2, HLA-DMB, MBL2, CIITA, MICA, IFNGR1, RUNX1, HLA-B, SUMO4, SLC22A4, HCLS1, EGFR, CD72, FCGR3B, CR1, CCL5, HLA-DQB1, HLA-DRB1, IL10, FCGR3A, CTLA4, HLA-DQA1,
IFNA1, NOS2, TNF, TYK2, TPMT, C4A, NTNG1, IFNGR2, C1QA, CD38, C4B, TLR5, DNASE1, NR3C1, IL1RN, TAP2, DNASE2, HLA-C, IRF5, FCGR2B, NOS3, HLA-A, LTA, SPP1, FASLG,
PDCD1, TNFSF13, CD40LG, HLA-DMA, TAP1, PTPN22, IL1A, CCR2

Gene set: lupus erythematosus
